# VPS37D

Organism: Homo sapiens
Source: miEAA, miRTarBase mature

microRNAs (23):
hsa-miR-1275 hsa-miR-1296-3p hsa-miR-194-3p hsa-miR-34a-5p hsa-miR-34c-5p hsa-miR-375-3p hsa-miR-4447 hsa-miR-4472 hsa-miR-449a hsa-miR-449b-5p hsa-miR-4525 hsa-miR-4665-5p hsa-miR-4723-5p hsa-miR-4739 hsa-miR-5010-5p hsa-miR-505-5p hsa-miR-5698 hsa-miR-625-5p hsa-miR-6825-5p hsa-miR-6870-5p hsa-miR-7106-5p hsa-miR-7111-5p hsa-miR-765
